Organism: Homo sapiens
Source: DSigDB
Evidence: kinase inhibitor profiling, RBC panel

Targets (2):
- CSNK2A1 (casein kinase 2 alpha 1): 3.08% of control activity at 0.5uM
- CSNK2A2 (casein kinase 2 alpha 2): 3.08% of control activity at 0.5uM

Compound: PI 3-Kg Inhibitor
